peptidyl-proline dioxygenase activity
Candida albicans SC5314, Gene Ontology annotations

Catalysis of the reaction: peptidyl L-proline + 2-oxoglutarate + O2 = peptidyl hydroxy-L-proline + succinate + CO2.

Identifier: GO:0031543
Parent terms: is a 2-oxoglutarate-dependent dioxygenase activity; is a catalytic activity, acting on a protein
Aspect: molecular function
Evidence codes: IBA biological aspect of ancestor

Genes annotated directly (1):
- OFD1 (oxidative DNA demethylase): enables, IBA
